Set: Meckel syndrome type1
Species: Homo sapiens
Database: Enrichr library Rare Diseases AutoRIF ARCHS4 Predictions
Set type: genes associated with a disease
Resource: https://amp.pharm.mssm.edu/geneshot/

Genes (200):
ACOT11 ADAMTSL3 ADGB AGBL2 AGO3 AK7 AP002962.1 ARHGAP28 ARMC3 ASB3 ASPA ASTN2 ATP9B C1orf87 C2orf81 C6orf118 CAPS2 CAPSL CC2D2A CCDC122 CCDC125 CCDC146 CCDC169 CCDC190 CCDC30
CCDC33 CCDC40 CDHR3 CDHR4 CEP112 CEP126 CETN2 CFAP100 CFAP126 CFAP157 CFAP206 CFAP221 CFAP263 CFAP43 CFAP44 CFAP45 CFAP46 CFAP52 CFAP54 CFAP57 CFAP65 CFAP69 CFAP70 CFAP74 CFAP91
CHST6 CIBAR2 CIMAP3 CLN5 CLXN CSPG4P12 CYB5R5 DCDC1 DNAAF1 DNAH10 DNAH11 DNAH12 DNAH2 DNAH3 DNAH5 DNAH6 DNAH7 DNAH9 DNAI1 DNAL1 DNALI1 DRC1 DRC3 DRC7 DRC8
DRC9 ECT2L EFCAB12 EFCAB6 EFHC1 EPB41L4A EPPIN ERVW-1 FAM216B FAM221A FAM227A FAM228B FAM241A FAM47E FAM81B FANK1 FBXO15 FHAD1 FOXL2NB FRK FRMPD2 FSIP2 FTO FYB2 FZD3
GSTO2 HOATZ HTN1 HYDIN IFT172 IFT22 IFT38 IFT81 INTU KCNV1 KIAA1328 KIAA2012 KIF19 LDLRAD1 LHFPL5 LRRC71 LRRC74B LRTOMT MAP3K19 MBD5 MCF2L2 MDH1B MIPOL1 MORN3 MPV17L
MYCBPAP NEK10 NOPCHAP1 NPHP1 NWD1 NXNL2 ODAD1 ODAD2 ODF2L OLA1P3 PAAF1 PCDHA4 PDE6A PGM5P2 PLEKHA5 PPIL6 RASEF RFX3 RP11-307A17.2 RP11-455G16.1 RP11-467J12.4 RPAP2 RSPH1 RSPH10B RSPH10B2
RSPH4A SANBR SAXO2 SHISA9 SNTN SPA17 SPAG16 SPAG17 SPAG6 SPATA17 SPATA18 SPATA6 SPATA6L SPEF2 SRGAP3 STK33 STPG1 TCF23 TCTN1 TCTN2 TEKT1 TEKT2 TEX9 TIGD1 TMEM212
TMEM231 TMEM232 TMEM67 TOGARAM2 TPPP3 TSPAN19 TTC29 TTLL9 UBXN10 UGGT2 VWA3A VWA3B WTIP XRCC2 ZBBX ZBTB8B ZC3H11D ZDHHC15 ZMYND10 ZNF382 ZNF471 ZNF621 ZNF670-ZNF695 ZNF793 ZSCAN30
